cellular response to exogenous dsRNA
Arabidopsis thaliana, Gene Ontology annotations

Any process that results in a change in state or activity of a cell (in terms of movement, secretion, enzyme production, gene expression, etc.) as a result of an exogenous double-stranded RNA stimulus.

Identifier: GO:0071360
Synonyms: cellular response to exogenous double-stranded RNA
Parent terms: is a response to exogenous dsRNA; is a cellular response to dsRNA
Aspect: biological process
Evidence codes: IMP mutant phenotype

Genes annotated directly (1):
- DRD1 (SNF2 domain-containing protein / helicase domain-containing protein): involved in, IMP PMID:21771120
